# 16397242-Table1

Organism: Homo sapiens
Source: Harmonizome dataset GeneSigDB Published Gene Signatures
Set type: PubMedID
Association: gene-PubMedID associations by PubMedID of publication reporting gene signature
Measurement: association by data aggregation

Genes (90):
- ACTL8 (actin like 8)
- ADAMDEC1 (ADAM like decysin 1)
- ADTRP (androgen dependent TFPI regulating protein)
- APOC1 (apolipoprotein C1)
- ASB9 (ankyrin repeat and SOCS box containing 9)
- ASXL3 (ASXL transcriptional regulator 3)
- BAHCC1 (BAH domain and coiled-coil containing 1)
- BICD1 (BICD cargo adaptor 1)
- CASP8 (caspase 8)
- CD52 (CD52 molecule)
- CDH3 (cadherin 3)
- CDO1 (cysteine dioxygenase type 1)
- CHD5 (chromodomain helicase DNA binding protein 5)
- CHI3L1 (chitinase 3 like 1)
- CLGN (calmegin)
- CTCFL (CCCTC-binding factor like)
- CTH (cystathionine gamma-lyase)
- CXCL10 (C-X-C motif chemokine ligand 10)
- CXCL9 (C-X-C motif chemokine ligand 9)
- DAZ4 (deleted in azoospermia 4)
- DHRS2 (dehydrogenase/reductase 2)
- DLK1 (delta like non-canonical Notch ligand 1)
- DMRT3 (doublesex and mab-3 related transcription factor 3)
- DPEP3 (dipeptidase 3)
- EFEMP1 (EGF-like fibulin extracellular matrix protein 1)
- ERVH48-1 (endogenous retrovirus group 48 member 1, envelope)
- ESRP1 (epithelial splicing regulatory protein 1)
- ESX1 (ESX homeobox 1)
- ETV1 (ETS variant transcription factor 1)
- EYA2 (EYA transcriptional coactivator and phosphatase 2)
- EYA4 (EYA transcriptional coactivator and phosphatase 4)
- FTCD (formimidoyltransferase cyclodeaminase)
- GABBR1 (gamma-aminobutyric acid type B receptor subunit 1)
- GAGE1 (G antigen 1)
- GBP1 (guanylate binding protein 1)
- GIP (gastric inhibitory polypeptide)
- GPC4 (glypican 4)
- GPHA2 (glycoprotein hormone subunit alpha 2)
- GPRC5A (G protein-coupled receptor class C group 5 member A)
- GPX2 (glutathione peroxidase 2)
- HOXB6 (homeobox B6)
- HOXB8 (homeobox B8)
- IDO1 (indoleamine 2,3-dioxygenase 1)
- IFIH1 (interferon induced with helicase C domain 1)
- IFITM1 (interferon induced transmembrane protein 1)
- IGHM (immunoglobulin heavy constant mu)
- IL6R (interleukin 6 receptor)
- JCHAIN (joining chain of multimeric IgA and IgM)
- LIN28A (lin-28 RNA binding posttranscriptional regulator A)
- LINC00479 (long independently transcribed non-coding RNA 479)
- MAGEA2 (MAGE family member A2)
- MAGEA3 (MAGE family member A3)
- MEG3 (maternally expressed 3)
- MSX1 (msh homeobox 1)
- MX1 (MX dynamin like GTPase 1)
- NANOG (Nanog homeobox)
- NDNF (neuron derived neurotrophic factor)
- NLRP7 (NLR family pyrin domain containing 7)
- OR4N4 (olfactory receptor family 4 subfamily N member 4)
- PAGE1 (PAGE family member 1)
- PASD1 (PAS domain containing repressor 1)
- PAX6 (paired box 6)
- PDPN (podoplanin)
- PELI2 (pellino E3 ubiquitin protein ligase family member 2)
- PLBD1 (phospholipase B domain containing 1)
- PLXNA2 (plexin A2)
- POU5F1B (POU class 5 homeobox 1B)
- PROM1 (prominin 1)
- RAB15 (RAB15, member RAS oncogene family)
- RBMY1HP (RNA binding motif protein Y-linked family 1 member H, pseudogene)
- RBP4 (retinol binding protein 4)
- RHOXF1 (Rhox homeobox family member 1)
- RHOXF2 (Rhox homeobox family member 2)
- RSPH10B2 (radial spoke head 10 homolog B2)
- SAGE1 (sarcoma antigen 1)
- SERPINA1 (serpin family A member 1)
- SFRP2 (secreted frizzled related protein 2)
- SLAMF7 (SLAM family member 7)
- SOX17 (SRY-box transcription factor 17)
- SSX2B (SSX family member 2B)
- SSX3 (SSX family member 3)
- SSX4B (SSX family member 4B)
- SUSD2 (sushi domain containing 2)
- TAF7L (TATA-box binding protein associated factor 7 like)
- TENT5B (terminal nucleotidyltransferase 5B)
- TEX15 (testis expressed 15, meiosis and synapsis associated)
- TKTL1 (transketolase like 1)
- TRIM2 (tripartite motif containing 2)
- VCX3B (variable charge X-linked 3B)
- ZFP42 (ZFP42 zinc finger protein)

Study: PMID:16397242
Link: http://genesigdb.org/genesigdb/signaturedetail.jsp?signatureId=16397242-Table1
